GO term: L-DOPA binding
Species: Xenopus laevis
Database: Gene Ontology annotations
Description: Binding to L-DOPA, the modified amino acid (2S)-2-amino-3-(3,4-dihydroxyphenyl)propanoic acid.
Identifier: GO:0072544
Parent terms: is a amino acid binding; is a carboxylic acid binding; is a modified amino acid binding
Aspect: molecular function
Evidence codes: IEA electronic annotation

Genes annotated directly (3):
- gpr143.S (G protein-coupled receptor 143 S homeolog): enables, IEA
- gpr143l.L (G protein-coupled receptor 143 like L homeolog): enables, IEA
- gpr143.L (G protein-coupled receptor 143 L homeolog): enables, IEA
